# MSpa

Organism: Caenorhabditis elegans
Source: Alliance of Genome Resources curated wild-type expression

embryonic cell

Genes expressed here (25):
- ceh-51 (Homeobox protein ceh-51): (Nematoda Life Stage, in situ reporter) PMID:19605496
- egl-18 (Putative transcription factor egl-18): (Nematoda Life Stage, in situ reporter) PMID:11532911
- elt-6 (Transcription factor elt-6): (Nematoda Life Stage, in situ reporter) PMID:11532911
- gsr-1 (Glutathione reductase, mitochondrial): (Nematoda Life Stage, in situ reporter) PMID:27117030
- hlh-1 (Myoblast determination protein 1 homolog): (Nematoda Life Stage, in situ reporter) PMID:18587405; (Nematoda Life Stage, immunohistochemistry) PMID:2175254
- hlh-25 (Helix-loop-helix protein 25): (Nematoda Life Stage, in situ reporter) PMID:15935776
- hlh-27 (BHLH domain-containing protein): (Nematoda Life Stage, in situ reporter) PMID:15935776
- inx-3 (Innexin-3): (Nematoda Life Stage, immunohistochemistry) PMID:12679112
- med-1 (GATA-type domain-containing protein): (Nematoda Life Stage, in situ reporter) PMID:11463373
- mes-3 (Polycomb protein mes-3): (Nematoda Life Stage, immunohistochemistry) PMID:11729149
- mrg-1 (Mortality factor related protein 1): (Nematoda Life Stage, immunohistochemistry) PMID:17215300
- ngn-1 (Helix-loop-helix protein ngn-1): (Nematoda Life Stage, in situ reporter) PMID:32273286
- nhr-2 (Nuclear hormone receptor family member nhr-2): (Nematoda Life Stage, immunohistochemistry) PMID:9133437
- nit-1 (CN hydrolase domain-containing protein): (Nematoda Life Stage, in situ reporter) PMID:15581881
- plp-1 (Transcriptional activator plp-1): (Nematoda Life Stage, immunohistochemistry) PMID:19084000
- scc-1 (Sister chromatid cohesion protein 1): (Nematoda Life Stage, immunohistochemistry) PMID:12808038
- sdz-1 (Skn-1 dependent zygotic transcript 1 protein): (Nematoda Life Stage, in situ reporter) PMID:15581881
- sdz-31 (SKN-1 Dependent Zygotic transcript): (Nematoda Life Stage, in situ reporter) PMID:15581881
- sdz-33 (F-box associated domain-containing protein sdz-33): (Nematoda Life Stage, in situ reporter) PMID:15581881
- sdz-36 (SKN-1 Dependent Zygotic transcript): (Nematoda Life Stage, in situ reporter) PMID:15581881
- sdz-38 (C2H2-type domain-containing protein): (Nematoda Life Stage, in situ reporter) PMID:15581881
- sdz-4 (F-box domain-containing protein): (Nematoda Life Stage, in situ reporter) PMID:15581881
- sun-1 (Sun domain-containing protein 1): (Nematoda Life Stage, immunohistochemistry) PMID:15100407
- tbx-35 (T-box transcription factor tbx-35): (Nematoda Life Stage, in situ reporter) PMID:15581881
- unc-40 (Netrin receptor unc-40): (Nematoda Life Stage, in situ reporter) PMID:8861903

Identifier: WBbt:0006142
Parent terms: is a embryonic cell
